Organism: Homo sapiens
Source: ChEA3 tissue library, cervix
Content: genes co-expressed with the factor in samples of this tissue

Co-expressed genes (300):
ZDHHC6, CCNT1, TRIT1, RP4-800G7.3, EMSY, FBXO30, RP11-325L12.5, ERI2, RP11-325E14.5, PAICSP1, SRSF5, RP11-553D4.2, PMS2, CYB5D1, ATP1B1P1, BCLAF1, RPL7P57, TTC17, CPAP, TSEN2, RP11-390G14.1, ASB14, MSL2, AC007256.5, YIPF6,
PDE7A, ORC2, NRBF2P5, ZSCAN29, RP11-268I9.1, MED13, TNPO1, RPS3P2, WDR35, BNIP3P42, USP45, EBLN2, RP4-814D15.1, RP11-504G3.4, OCLM, IVNS1ABP, NLK, RP11-62J1.3, RP11-767N6.2, RP11-457I16.4, ZBTB24, POLH, SAYSD1, CTD-2339M3.1, ORMDL1,
RP11-718B12.5, RP11-731C17.1, U2SURP, ELOCP31, RSBN1, PLEKHA8, TRAPPC13, ZNF343, TMEM39A, POTEB, FCF1P7, PTAR1, RP11-328C8.2, OTUD3, MFSD1P1, RP11-641C17.1, NOL8, HEMK2, COQ10BP2, RP11-144H23.2, RP11-290L1.4, CTA-246H3.11, AC010132.11, BTF3L4P1, RP11-309L24.6,
MSANTD4, OR5BH1P, RP11-556O9.3, QRSL1P3, RP11-662B19.1, TNKS2, USP32P2, PALM2AKAP2, SETD6, DDI2, SOCS5P4, RP11-568G11.4, HSPE1P2, RP11-546B8.3, C1orf146, RPL12P44, RPS15AP10, AC023271.1, AASDH, HSPA8P14, RP11-325E5.4, VPS54, XXBAC-B562F10.11, MS4A5, MYNN,
RAP1AP, ATXN7, TTC13, ANKRD61, RP13-225O21.5, CTAGE7P, RP11-95I19.2, BRAF, RP11-263K4.1, PHB1P15, MORF4L1P1, ZNF852, H1-1, SYCP2L, POTED, TEX56P, ZNF248, BX072566.1, RP3-466I7.1, SUPT20H, HDAC1P2, RPL7P26, PPP2R1B, RP3-406A7.5, MLH3,
CH17-258A22.4, RLIMP2, RP5-1073F15.1, ZNF138, TCF20, ZNF800, RP11-241F15.3, COX5BP2, CBX3P5, WAC, FASTKD1, PRPS1P2, DNAJC19P6, PRP4K, RP11-624D20.1, MRRF, ANKRD49, MTX3, GTF2IP9, RP11-411G7.2, ZNF767P, SEPTIN7P1, PRPF39, KCTD7, RP11-512F24.1,
TPM3P1, RAC1P7, RP11-382D8.3, TPM3P9, RP11-382A20.1, NAA16, RP11-241J12.1, E2F6, RP11-726G23.12, NUTM1, RP11-302M6.4, RP11-572M11.2, PIP5K1A, FLACC1, RP11-175P13.3, NBPF2P, COX6B1P5, RP11-91P24.3, KRT8P4, TCERG1, UBE2CP1, PDSS1, AP000687.1, TTC41P, MIPEPP1,
MIX23P3, FSD1L, DYRK1A, CTD-2132N18.3, TAS2R14, GABRB2, RP11-265B8.5, DNAJC19, RP11-927P21.6, MED1, CTB-2L9.1, RP11-478C1.8, RP11-101O6.2, COX7A2P1, PLET1, RPS2P41, RACGAP1, EIF4BP5, ANP32CP, CTC-493P15.2, RP11-728K20.1, AC013410.2, TPR, RPL36AP48, MAP2K4P1,
DPRXP3, MBTD1, NUTM2HP, CTD-2017C7.3, NANOGP5, RP11-167P22.4, ZBED5, RP11-797H7.1, RP4-592A1.2, SNRPGP3, RANBP2, DPP8, MTATP6P24, ZC3H11A, DADB-127H9.10, RP11-667M19.5, OARD1, MSL3, TARBP1, RP4-612C19.2, ATP5MFP6, RP3-468K18.6, RPEL1, ALG3P1, THOC1,
RP11-764I5.1, RP3-407E4.3, MYBPH, FABP5P15, RP4-581O6.1, COX6CP10, QSER1, ZNF572, TTC23L, SLC11A2, PRR14L, RP11-692E14.1, RP11-393I2.2, MYL6P2, RMP64, MRPL30, SPDYE8, H3P26, EEF1A1P19, PHF5AP1, RP11-109M19.4, EXOSC8, RP11-95J11.1, OR7E117P, AIG1P1,
PRPF40A, UBE2E1, PIK3C2A, RP11-603J24.9, YPEL5P2, RP1-128O3.6, GTF3AP1, ZBTB6, NUFIP2, AC013286.1, ZNF770, CHCHD4P3, VDAC1P11, RPGRIP1L, HSFX2, ADAT2, FAM76B, RANBP6, IL17RB, RP11-831F12.3, AC013410.1, ZSCAN5DP, HNRNPH1P1, WDR82P1, CCT7P1,
DUX4, RP11-356O22.4, EZH1, DHX35, RP3-348I23.3, EIF4HP1, RP11-81B10.2, ATP6V0CP2, TNMD, RIMKLBP2, BBX, POGZ, RP11-214K3.5, MTND4LP9, CYCSP11, RP11-409K15.1, ZGRF1, AC131056.6, MYOCD, CTC-830E23.1, OSGEP, AC016909.2, ZBTB33, RANP9, RP11-460B17.1

Transcription factor: MBD4 (methyl-CpG binding domain 4, DNA glycosylase)
